microRNA set: MYO5C
Species: Homo sapiens
Database: miEAA, miRTarBase mature

microRNAs (10):
- hsa-miR-92a-3p
- hsa-miR-766-3p
- hsa-miR-6720-5p
- hsa-miR-6717-5p
- hsa-miR-6512-3p
- hsa-miR-6849-3p
- hsa-miR-320a-3p
- hsa-miR-8053
- hsa-miR-508-5p
- hsa-miR-1260b
